# histone deacetylase activity, NAD-dependent

Organism: Schizosaccharomyces pombe
Source: Gene Ontology annotations
Aspect: molecular function
Evidence codes: IBA biological aspect of ancestor; IEA electronic annotation; NAS non-traceable author statement

Catalysis of the reaction: N(6)-acetyl-L-lysyl-[histone] + NAD+ + H2O = L-lysyl-[protein] + 2''-O-acetyl-ADP-D-ribose + nicotinamide. This reaction transfers an acetyl group from a histone to NAD, producing nicotinamide.

Genes annotated directly (2):
- hst4 (histone deacetylase, Sirtuin family, NAD-dependent Hst4): enables, IBA
- hst2 (histone deacetylase, Sirtuin family, NAD-dependent Hst2): enables, IEA; IBA

Complexes and other annotated entities (1):
- SET3C histone deacetylase complex: enables, NAS PMID:22559741

Further genes annotated to more specific terms (1):
- sir2 (histone deacetylase, Sirtuin family, NAD-dependent Sir2)

Identifier: GO:0017136
Synonyms: NAD-dependent histone deacetylase activity; NAD-dependent histone lysine deacetylase activity
Parent terms: is a histone deacetylase activity; is a NAD-dependent protein lysine deacetylase activity
Child terms with annotated genes: histone H3K14 deacetylase activity, NAD-dependent (2); histone H3K9 deacetylase activity, NAD-dependent (2); histone H4K16 deacetylase activity, NAD-dependent (1); histone H3K56 deacetylase activity, NAD-dependent (1); histone H3K4 deacetylase activity, NAD-dependent (1)
